convergent extension
Danio rerio, FishEnrichr library Phenotype GeneRIF

Set type: genes linked to the term through PubMed papers that mention both

Genes (11):
- ror2 (receptor tyrosine kinase-like orphan receptor 2)
- wls (Wnt ligand secretion mediator)
- frzb (frizzled related protein)
- wnt9a (wingless-type MMTV integration site family, member 9A)
- wnt11 (wingless-type MMTV integration site family, member 11)
- wnt5b (wingless-type MMTV integration site family, member 5b)
- sfrp2 (secreted frizzled-related protein 2)
- gpc4 (glypican 4)
- ppp1r12a (protein phosphatase 1, regulatory subunit 12A)
- fzd7a (frizzled class receptor 7a)
- greb1 (growth regulating estrogen receptor binding 1)
